Phenotype: head movement variant
Species: Caenorhabditis elegans
Database: WormBase phenotype annotations
Description: The anterior portion of the animal exhibits variations in its movement compared to control.
Identifier: WBPhenotype:0001265
Parent terms: is a localized movement variant
Child terms with annotated genes: head bend angle variant (310); head movement decreased (2); head movement increased (1)
Further genes annotated only to more specific terms: 306

Genes whose perturbation gives this phenotype (12):
- cat-2 (Biopterin-dependent aromatic amino acid hydroxylase family profile domain-containing protein;Tyrosine 3-monooxygenase): (allele) WBPaper00042154
- gar-3 (Muscarinic acetylcholine receptor gar-3): (allele) WBPaper00056027
- glr-1 (Glutamate receptor 1): (allele) WBPaper00042154
- nmr-1 (LITAF domain-containing protein): (allele) WBPaper00042154
- npr-8 (G-protein coupled receptors family 1 profile domain-containing protein;putative G-protein coupled receptor npr-8): (allele) WBPaper00043908
- scc-2 (Nipped-B-like protein scc-2): (allele) WBPaper00042154
- sgca-1 (CADG domain-containing protein;Dystroglycan-type cadherin-like domain-containing protein): (allele) WB:WBVar00250240
- stn-2 (PDZ domain-containing protein): (allele) WB:WBVar00250832
- tph-1 (Biopterin-dependent aromatic amino acid hydroxylase family profile domain-containing protein): (allele) WBPaper00042154
- unc-18 (Acetylcholine regulator unc-18): (allele) WBPaper00066722
- unc-25 (Glutamate decarboxylase;Glutamate decarboxylase 1): (allele) WBPaper00042154
- ZK1290.18 (ncRNA): (allele) WBPaper00042154
